pleural disease
Homo sapiens, DISEASES (Jensen lab), knowledge channel; confidence from 1 to 5

A thoracic disease which may involve inflammation of pleura, collection of air within the pleural cavity, abnormal collection of pleural fluid, abnormal growths on the pleura (pleural tumor) and pleural plaques. The main causes of pleural diseases including pleural effusions are congestive heart failure, malignancy, parapneumonic infections and pulmonary embolism.

Identifier: DOID:1532
Synonyms: disorder of pleura; non-neoplastic pleural disease; pleural diseases
Parent terms: is a lower respiratory tract disease
Child terms with annotated genes: pneumothorax (1); pulmonary blastoma (1)

Genes annotated directly (1):
- FLCN (folliculin): confidence 5, MedlinePlus

Further genes annotated to more specific terms (1):
DICER1
